Organism: Homo sapiens
Source: Harmonizome dataset GeneRIF Biological Term Annotations
Set type: biological term
Association: gene-biological term associations from literature-supported statements describing functions of genes
Measurement: association by literature curation

Genes (23):
ACE ADRA2B ALB CACNA1A CFTR CMA1 F11 F9 GCH1 GJB2 GJB3 GJB6 GP9 IL4 KRAS MYOC NFKB1 PPOX RYR1 STAR TARDBP TP53 VCP

Gene list: swiss
